Kinase: TBK1/Tbk1
Species: Rattus norvegicus
Database: PTMsigDB
Category: kinase substrate sites curated by PhosphoSitePlus

Substrates and sites (3):
- Exoc8 (exocyst complex component 8): S28; S670; T313; S92; S93; S31; S366; S505; S276; T152
- P15127: S1034
- Sqstm1 (sequestosome 1): S402
